# CDK6-CCND1

Organism: Homo sapiens
Source: PTMsigDB
Category: kinase substrate sites from in vitro kinase-to-phosphosite screens

Substrates and sites (25):
- YAP1 (Yes1 associated transcriptional regulator): T119
- SIPA1L3 (signal induced proliferation associated 1 like 3): S158
- FAM120A (family with sequence similarity 120 member A): S944; T945
- RPS3 (ribosomal protein S3): T221
- LMNB1 (lamin B1): S23
- NHERF1 (NHERF family PDZ scaffold protein 1): S280
- BOLA1 (bolA family member 1): S81
- SRRM2 (serine/arginine repetitive matrix 2): S2694
- CAMSAP2 (calmodulin regulated spectrin associated protein family member 2): S1292
- NCAPD2 (non-SMC condensin I complex subunit D2): T1339
- SRSF9 (serine and arginine rich splicing factor 9): S216
- HEXIM2 (HEXIM P-TEFb complex subunit 2): S69; S71
- CDK6 (cyclin dependent kinase 6): S317
- GATAD2B (GATA zinc finger domain containing 2B): S135
- JPT2 (Jupiter microtubule associated homolog 2): S97
- MAPK1IP1L (mitogen-activated protein kinase 1 interacting protein 1 like): S15
- MCM3 (minichromosome maintenance complex component 3): T722
- PPP1R35 (protein phosphatase 1 regulatory subunit 35): S47; S52
- NUCLEOLIN (nucleolin multifunctional protein): S563
- RTN4 (reticulon 4): S15
- AHNAK (AHNAK nucleoprotein): S41
- GATAD2A (GATA zinc finger domain containing 2A): S113
- RAMAC (RNA guanine-7 methyltransferase activating subunit): S36
- DYNC1LI1 (dynein cytoplasmic 1 light intermediate chain 1): S207
- SNRPC (small nuclear ribonucleoprotein polypeptide C): S19
